Organism: Escherichia coli K-12
Source: Gene Ontology annotations
Aspect: biological process
Evidence codes: IDA direct assay; IMP mutant phenotype

Genes annotated directly (2):
- feaB (phenylacetaldehyde dehydrogenase): acts upstream of or within, IDA PMID:9043126
- tynA (copper-containing amine oxidase): acts upstream of or within, IDA PMID:3309152; IMP PMID:3309152

GO term: phenylethylamine catabolic process
The chemical reactions and pathways resulting in the breakdown of phenylethylamine, an amine with pharmacological properties similar to those of amphetamine, occurs naturally as a neurotransmitter in the brain, and is present in chocolate and oil of bitter almonds.
Identifier: GO:0019607
Synonyms: phenylethylamine breakdown; phenylethylamine catabolism; phenylethylamine degradation
Parent terms: is a biogenic amine catabolic process; is a phenylethylamine metabolic process; is a primary amino compound catabolic process
